Organism: Homo sapiens
Source: MSigDB C2, Enrichment Map gene sets

Genes (21):
AIFM1, BAD, BAX, BCL2, CASP8, FADD, MAP2K1, MAP2K4, MAP3K1, MAPK1, MAPK3, MAPK8, NFKB1, NSMAF, RAF1, RELA, RIPK1, SMPD1, TNFRSF1A, TRADD, TRAF2

Pathway: BIOCARTA_CERAMIDE_PATHWAY
